protein serine/threonine phosphatase activity
Candida dubliniensis CD36, Gene Ontology annotations

Catalysis of the reaction: protein serine phosphate + H2O = protein serine + phosphate, and protein threonine phosphate + H2O = protein threonine + phosphate.

Identifier: GO:0004722
Synonyms: serine/threonine specific protein phosphatase activity
Parent terms: is a phosphoprotein phosphatase activity
Child terms with annotated genes: calcium-dependent protein serine/threonine phosphatase activity (1); RNA polymerase II CTD heptapeptide repeat phosphatase activity (1)
Aspect: molecular function
Evidence codes: IEA electronic annotation

Genes annotated directly (2):
- LTP1 (tyrosine protein phosphatase): enables, IEA
- SAL6 (Sal6p): enables, IEA

Further genes annotated to more specific terms (2):
CD36_87370, CNA1
